Disease: degenerative disc disease
Species: Rattus norvegicus
Database: Rat Genome Database disease ontology annotations
Description: A bone deterioration disease that has material basis in gradual dehydration and tears located in intervertebral disc.
Identifier: DOID:90
Synonyms: degenerative intervertebral disc; degenerative intervertebral disk; Disc Degeneration; Disc Degradation; Disk Degeneration; Disk Degradation
Parent terms: is a bone deterioration disease
Child terms with annotated genes: Intervertebral Disc Disease (26)
Evidence codes: IDA direct assay; IEP expression pattern; IMP mutant phenotype; ISO sequence orthology

Genes annotated directly (27):
- Elavl1 (ELAV like RNA binding protein 1): IEP PMID:33372336; ISO PMID:33372336
- Mmp3 (matrix metallopeptidase 3): IEP PMID:20948465 | treatment, IEP PMID:20472983
- Map1lc3a (microtubule-associated protein 1 light chain 3 alpha): IEP PMID:22835012
- Tgfb1 (transforming growth factor, beta 1): ISO from CTD PMID:21351055
- Ngf (nerve growth factor): IMP PMID:20973063
- Pappa (pappalysin 1): ISO PMID:18552658
- Col1a1 (collagen type I alpha 1 chain): ISO PMID:19180518
- Aspn (asporin): severity, ISO PMID:19327154 | susceptibility, ISO PMID:18304494
- Il1b (interleukin 1 beta): ISO from CTD PMID:39322069
- Ercc1 (ERCC excision repair 1, endonuclease non-catalytic subunit): ISO PMID:20973062
- Col10a1 (collagen type X alpha 1 chain): IEP PMID:20948465
- Sparc (secreted protein acidic and cysteine rich): ISO from CTD PMID:20714283
- Timp1 (TIMP metallopeptidase inhibitor 1): treatment, IDA PMID:19063844
- Fos (Fos proto-oncogene, AP-1 transcription factor subunit): treatment, IEP PMID:29208967
- Ngfr (nerve growth factor receptor): IMP PMID:20973063
- Col2a1 (collagen type II alpha 1 chain): IEP PMID:20948465; IEP PMID:24285589 | treatment, IDA PMID:19063844
- Mmp1 (matrix metallopeptidase 1): IDA PMID:19916288
- Acan (aggrecan): IEP PMID:24285589 | treatment, IDA PMID:19063844
- Becn1 (beclin 1): IEP PMID:22835012
- Adamts4 (ADAM metallopeptidase with thrombospondin type 1 motif, 4): IEP PMID:22394620
- Atg7 (autophagy related 7): ameliorates, IDA PMID:33372336
- Tnf (tumor necrosis factor): ISO from CTD PMID:34600870
- Postn (periostin): IEP PMID:23453657; ISO PMID:23453657
- Gsk3b (glycogen synthase kinase 3 beta): ISO PMID:29393545
- Crk (CRK proto-oncogene, adaptor protein): treatment, IEP PMID:23055810
- Adamts5 (ADAM metallopeptidase with thrombospondin type 1 motif, 5): IEP PMID:20948465; IEP PMID:22394620
- Mmp13 (matrix metallopeptidase 13): IEP PMID:20948465 | treatment, IDA PMID:19063844; IEP PMID:20472983

Further genes annotated to more specific terms (23):
Thbs2 Mir223 Col11a1 Kmt2d Igf1 Hif1a Cx3cl1 Bdnf Tnfrsf1b Akt1 Col9a3 Il33 Cilp Htr2a Ccr2 Il1rl1 Vdr Gdnf Apoa4 Ctsl Gc Cx3cr1 Mir155
